# RUNDC3A

Organism: Homo sapiens
Source: miEAA, NPInter mature

microRNAs (9):
- hsa-miR-1224-3p
- hsa-miR-134-5p
- hsa-miR-149-3p
- hsa-miR-3118
- hsa-miR-370-3p
- hsa-miR-503-5p
- hsa-miR-542-3p
- hsa-miR-637
- hsa-miR-874-3p
